GO term: negative regulation of stem cell differentiation
Species: Drosophila melanogaster
Database: Gene Ontology annotations
Description: Any process that stops, prevents or reduces the frequency, rate or extent of stem cell differentiation.
Identifier: GO:2000737
Parent terms: is a negative regulation of cell differentiation; is a regulation of stem cell differentiation
Regulates: negatively regulates stem cell differentiation
Child terms with annotated genes: negative regulation of cardioblast differentiation (4); negative regulation of hematopoietic stem cell differentiation (1)
Aspect: biological process
Evidence codes: IGI genetic interaction; IMP mutant phenotype

Genes annotated directly (6):
- aos (argos): involved in, IGI with goe PMID:25420147
- enok (enoki mushroom): involved in, IGI with bru1 PMID:24120347; IMP PMID:24120347
- goe (gone early): involved in, IMP PMID:25420147
- Kdm5 (Lysine demethylase 5): involved in, IMP PMID:26490676
- nito (spenito): involved in, IMP PMID:26324914
- Stat92E (Signal-transducer and activator of transcription protein at 92E): involved in, IMP PMID:26490676

Further genes annotated to more specific terms (5):
Abd-B, C1GalTA, eve, lqf, pnt
